# embryonic eye morphogenesis (GO:0048048)

Organism: Homo sapiens
Source: miEAA, GO Annotations indirect mature

microRNAs (112):
- hsa-miR-6764-5p
- hsa-miR-133a-3p
- hsa-miR-6778-3p
- hsa-miR-372-3p
- hsa-miR-9-5p
- hsa-miR-1915-3p
- hsa-miR-3135b
- hsa-miR-519c-3p
- hsa-miR-5011-5p
- hsa-miR-3915
- hsa-miR-190a-3p
- hsa-miR-4652-3p
- hsa-miR-1-3p
- hsa-miR-520e-3p
- hsa-miR-519b-3p
- hsa-miR-320c
- hsa-miR-4789-5p
- hsa-miR-1185-1-3p
- hsa-miR-603
- hsa-miR-7-5p
- hsa-miR-23c
- hsa-miR-34c-5p
- hsa-miR-4707-3p
- hsa-miR-597-3p
- hsa-miR-338-5p
- hsa-miR-8485
- hsa-miR-1224-5p
- hsa-miR-6876-5p
- hsa-miR-10b-5p
- hsa-miR-1304-5p
- hsa-miR-6757-3p
- hsa-miR-218-5p
- hsa-miR-6829-3p
- hsa-miR-3148
- hsa-miR-302c-3p
- hsa-miR-29c-3p
- hsa-miR-4454
- hsa-miR-1295a
- hsa-miR-3928-3p
- hsa-miR-335-5p
- hsa-miR-23b-3p
- hsa-miR-1185-2-3p
- hsa-let-7a-3p
- hsa-miR-1277-5p
- hsa-miR-4726-3p
- hsa-miR-373-3p
- hsa-miR-1287-5p
- hsa-miR-410-3p
- hsa-miR-520b-3p
- hsa-miR-187-5p
- hsa-miR-6507-5p
- hsa-miR-23a-3p
- hsa-miR-3941
- hsa-miR-362-3p
- hsa-miR-2114-5p
- hsa-miR-5001-3p
- hsa-miR-744-5p
- hsa-miR-149-5p
- hsa-miR-512-3p
- hsa-miR-4747-3p
- hsa-let-7f-1-3p
- hsa-miR-520c-3p
- hsa-miR-98-3p
- hsa-miR-302e
- hsa-miR-29a-3p
- hsa-miR-5699-5p
- hsa-miR-767-5p
- hsa-let-7f-2-3p
- hsa-miR-6840-3p
- hsa-miR-302d-3p
- hsa-miR-369-3p
- hsa-miR-30d-5p
- hsa-miR-520a-3p
- hsa-miR-101-3p
- hsa-miR-329-3p
- hsa-let-7b-3p
- hsa-miR-6836-3p
- hsa-miR-302a-3p
- hsa-miR-5704
- hsa-miR-6128
- hsa-miR-215-5p
- hsa-miR-519a-3p
- hsa-miR-6791-3p
- hsa-miR-4533
- hsa-miR-192-5p
- hsa-miR-5692b
- hsa-miR-520d-3p
- hsa-miR-4689
- hsa-miR-6858-5p
- hsa-miR-615-3p
- hsa-miR-3613-3p
- hsa-miR-29b-3p
- hsa-miR-18a-3p
- hsa-miR-152-5p
- hsa-miR-92b-3p
- hsa-miR-130a-5p
- hsa-miR-374b-5p
- hsa-miR-30a-5p
- hsa-miR-4802-3p
- hsa-miR-374a-5p
- hsa-miR-125b-5p
- hsa-miR-124-3p
- hsa-miR-5692c
- hsa-miR-302b-3p
- hsa-miR-182-3p
- hsa-miR-4476
- hsa-miR-486-5p
- hsa-miR-182-5p
- hsa-miR-1248
- hsa-miR-942-3p
- hsa-miR-4668-5p
- hsa-miR-874-5p
